progressive disorder
Homo sapiens, Harmonizome dataset HPO Gene-Disease Associations

Link: http://compbio.charite.de/hpoweb/showterm?id=HP:0003676
Set type: phenotype
Association: gene-phenotype associations by mapping disease genes to disease phenotypes
Measurement: association by data aggregation

Genes (145):
- PLA2G6 (phospholipase A2 group VI)
- SPAST (spastin)
- SDHA (succinate dehydrogenase complex flavoprotein subunit A)
- UCHL1 (ubiquitin C-terminal hydrolase L1)
- NOP56 (NOP56 ribonucleoprotein)
- PRICKLE2 (prickle planar cell polarity protein 2)
- ZFYVE26 (zinc finger FYVE-type containing 26)
- COASY (Coenzyme A synthase)
- COL4A5 (collagen type IV alpha 5 chain)
- SLC12A6 (solute carrier family 12 member 6)
- GRHL2 (grainyhead like transcription factor 2)
- PRKRA (protein activator of interferon induced protein kinase EIF2AK2)
- ADA2 (adenosine deaminase 2)
- AIFM1 (apoptosis inducing factor mitochondria associated 1)
- CACNA1A (calcium voltage-gated channel subunit alpha1 A)
- ADK (adenosine kinase)
- YARS2 (tyrosyl-tRNA synthetase 2)
- COCH (cochlin)
- PIK3R5 (phosphoinositide-3-kinase regulatory subunit 5)
- WT1 (WT1 transcription factor)
- COL4A3 (collagen type IV alpha 3 chain)
- SGCA (sarcoglycan alpha)
- GNAS (GNAS complex locus)
- SLC6A3 (solute carrier family 6 member 3)
- SYNJ1 (synaptojanin 1)
- C19orf12 (chromosome 19 open reading frame 12)
- CYP7B1 (cytochrome P450 family 7 subfamily B member 1)
- POLG (DNA polymerase gamma, catalytic subunit)
- DNMT1 (DNA methyltransferase 1)
- CTC1 (CST telomere replication complex component 1)
- PLCE1 (phospholipase C epsilon 1)
- SLC25A4 (solute carrier family 25 member 4)
- LRBA (LPS responsive beige-like anchor protein)
- VRK1 (VRK serine/threonine kinase 1)
- SETX (senataxin)
- DGKE (diacylglycerol kinase epsilon)
- SPG11 (SPG11 vesicle trafficking associated, spatacsin)
- KIF5A (kinesin family member 5A)
- HINT1 (histidine triad nucleotide binding protein 1)
- DES (desmin)
- COL6A1 (collagen type VI alpha 1 chain)
- NDUFAF6 (NADH:ubiquinone oxidoreductase complex assembly factor 6)
- KIF1C (kinesin family member 1C)
- AIMP1 (aminoacyl tRNA synthetase complex interacting multifunctional protein 1)
- PABPN1 (poly(A) binding protein nuclear 1)
- NDUFA9 (NADH:ubiquinone oxidoreductase subunit A9)
- MOCS2 (molybdenum cofactor synthesis 2)
- CTSF (cathepsin F)
- SMAD9 (SMAD family member 9)
- SMN1 (survival of motor neuron 1, telomeric)
- LEMD3 (LEM domain containing 3)
- COQ8B (coenzyme Q8B)
- RRM2B (ribonucleotide reductase regulatory TP53 inducible subunit M2B)
- TK2 (thymidine kinase 2)
- MTAP (methylthioadenosine phosphorylase)
- HSPD1 (heat shock protein family D (Hsp60) member 1)
- GNS (glucosamine (N-acetyl)-6-sulfatase)
- ABCD1 (ATP binding cassette subfamily D member 1)
- HK1 (hexokinase 1)
- POMGNT1 (protein O-linked mannose N-acetylglucosaminyltransferase 1 (beta 1,2-))
- MTRFR (mitochondrial translation release factor in rescue)
- COL4A4 (collagen type IV alpha 4 chain)
- KCNT1 (potassium sodium-activated channel subfamily T member 1)
- MPV17 (mitochondrial inner membrane protein MPV17)
- NDUFA12 (NADH:ubiquinone oxidoreductase subunit A12)
- FOXRED1 (FAD dependent oxidoreductase domain containing 1)
- NDUFS3 (NADH:ubiquinone oxidoreductase core subunit S3)
- KIF1A (kinesin family member 1A)
- SURF1 (SURF1 cytochrome c oxidase assembly factor)
- KCTD7 (potassium channel tetramerization domain containing 7)
- AFG3L2 (AFG3 like matrix AAA peptidase subunit 2)
- INF2 (inverted formin 2)
- GBA2 (glucosylceramidase beta 2)
- ELP1 (elongator acetyltransferase complex subunit 1)
- ASAH1 (N-acylsphingosine amidohydrolase 1)
- TUBB4A (tubulin beta 4A class IVa)
- FAN1 (FANCD2 and FANCI associated nuclease 1)
- ALS2 (alsin Rho guanine nucleotide exchange factor ALS2)
- MED17 (mediator complex subunit 17)
- GOSR2 (golgi SNAP receptor complex member 2)
- B4GALNT1 (beta-1,4-N-acetyl-galactosaminyltransferase 1)
- TBP (TATA-box binding protein)
- SBF1 (SET binding factor 1)
- FHL1 (four and a half LIM domains 1)
- NDUFS7 (NADH:ubiquinone oxidoreductase core subunit S7)
- DARS1 (aspartyl-tRNA synthetase 1)
- MRE11 (MRE11 double strand break repair nuclease)
- LMNB1 (lamin B1)
- TTR (transthyretin)
- MYO1E (myosin IE)
- DIABLO (diablo IAP-binding mitochondrial protein)
- TBC1D24 (TBC1 domain family member 24)
- KCNQ4 (potassium voltage-gated channel subfamily Q member 4)
- MOCS1 (molybdenum cofactor synthesis 1)
- SLC52A2 (solute carrier family 52 member 2)
- RUBCN (rubicon autophagy regulator)
- NALCN (sodium leak channel, non-selective)
- COL6A2 (collagen type VI alpha 2 chain)
- PRICKLE1 (prickle planar cell polarity protein 1)
- ASNS (asparagine synthetase (glutamine-hydrolyzing))
- NDUFS8 (NADH:ubiquinone oxidoreductase core subunit S8)
- POLG2 (DNA polymerase gamma 2, accessory subunit)
- TREX1 (three prime repair exonuclease 1)
- LMNA (lamin A/C)
- AP5Z1 (adaptor related protein complex 5 subunit zeta 1)
- NBEAL2 (neurobeachin like 2)
- COX10 (cytochrome c oxidase assembly factor heme A:farnesyltransferase COX10)
- ANO5 (anoctamin 5)
- NIPA1 (NIPA magnesium transporter 1)
- SOST (sclerostin)
- CFHR5 (complement factor H related 5)
- RETREG1 (reticulophagy regulator 1)
- BCS1L (BCS1 ubiquinol-cytochrome c reductase complex chaperone)
- NDUFA10 (NADH:ubiquinone oxidoreductase subunit A10)
- MGME1 (mitochondrial genome maintenance exonuclease 1)
- COX15 (cytochrome c oxidase assembly factor COX15)
- FA2H (fatty acid 2-hydroxylase)
- ATXN3 (ataxin 3)
- SLC20A2 (solute carrier family 20 member 2)
- MECP2 (methyl-CpG binding protein 2)
- WASHC5 (WASH complex subunit 5)
- SLC33A1 (solute carrier family 33 member 1)
- POLR3A (RNA polymerase III subunit A)
- AAAS (aladin WD repeat nucleoporin)
- PNPLA6 (patatin like domain 6, lysophospholipase)
- RTN2 (reticulon 2)
- UMOD (uromodulin)
- NDUFAF2 (NADH:ubiquinone oxidoreductase complex assembly factor 2)
- TYMP (thymidine phosphorylase)
- NDUFS4 (NADH:ubiquinone oxidoreductase subunit S4)
- PDGFB (platelet derived growth factor subunit B)
- COL6A3 (collagen type VI alpha 3 chain)
- TWNK (twinkle mtDNA helicase)
- FKTN (fukutin)
- ATL1 (atlastin GTPase 1)
- MYH14 (myosin heavy chain 14)
- DPM1 (dolichyl-phosphate mannosyltransferase subunit 1, catalytic)
- VPS13A (vacuolar protein sorting 13 homolog A)
- DDHD2 (DDHD domain containing 2)
- ANTXR2 (ANTXR cell adhesion molecule 2)
- ERLIN2 (ER lipid raft associated 2)
- NDUFA2 (NADH:ubiquinone oxidoreductase subunit A2)
- FTL (ferritin light chain)
- RARS2 (arginyl-tRNA synthetase 2, mitochondrial)
- SLC52A3 (solute carrier family 52 member 3)
